Organism: Homo sapiens
Source: Probes & Drugs

Targets (10):
- CCNA2 (cyclin A2): biochemical pActivity 6.21
- CDK2 (cyclin dependent kinase 2): biochemical pActivity 6.21
- CDK7 (cyclin dependent kinase 7): biochemical pActivity 6.2
- CCND3 (cyclin D3): biochemical pActivity 7.85
- CDK4 (cyclin dependent kinase 4): biochemical pActivity 8.52
- CDK9 (cyclin dependent kinase 9): biochemical pActivity 5.45
- CCNT1 (cyclin T1): biochemical pActivity 5.45
- CCND1 (cyclin D1): biochemical pActivity 8.52
- CDK6 (cyclin dependent kinase 6): inhibitor; biochemical pActivity 7.85
- CCNH (cyclin H): biochemical pActivity 6.2

Compound: ulecaciclib
